ligand-gated monoatomic ion channel activity
Caenorhabditis elegans, Gene Ontology annotations

Enables the transmembrane transfer of an ion by a channel that opens when a specific ligand has been bound by the channel complex or one of its constituent parts.

Identifier: GO:0015276
Parent terms: is a monoatomic ion channel activity; is a ligand-gated channel activity
Child terms with annotated genes: intracellularly ligand-gated monoatomic ion channel activity (8); extracellular ligand-gated monoatomic ion channel activity (109); cyclic nucleotide-activated monoatomic ion channel activity (6); ligand-gated monoatomic cation channel activity (79); ligand-gated monoatomic anion channel activity (12); pH-gated monoatomic ion channel activity (2)
Aspect: molecular function
Evidence codes: IEA electronic annotation

Genes annotated directly: enables, IEA (10):
glr-4, ZK867.2, glr-1, glr-8, nmr-2, glr-5, glr-7, glr-3, glr-2, glr-6

Further genes annotated to more specific terms (151):
acc-1, acc-2, acc-3, acc-4, acd-1, acd-2, acd-3, acd-4, acd-5, acr-10, acr-11, acr-14, acr-15, acr-16, acr-17, acr-18, acr-19, acr-2, acr-20, acr-21, acr-23, acr-24, acr-25, acr-3, acr-5,
acr-6, acr-7, acr-8, acr-9, asic-1, asic-2, avr-14, avr-15, best-1, che-6, cng-1, cng-2, cng-3, cup-4, deg-1, deg-3, degt-1, del-1, del-10, del-3, del-4, del-5, del-6, del-7, del-8,
del-9, delm-1, delm-2, des-2, eat-2, egas-1, egas-2, egas-3, egas-4, exp-1, exp-2, flr-1, gab-1, glc-1, glc-2, glc-4, irk-1, irk-2, irk-3, itr-1, kcnl-1, kcnl-2, kcnl-3, kcnl-4, lev-1,
lev-8, lgc-1, lgc-10, lgc-11, lgc-12, lgc-13, lgc-14, lgc-15, lgc-16, lgc-17, lgc-18, lgc-19, lgc-20, lgc-21, lgc-22, lgc-23, lgc-24, lgc-25, lgc-26, lgc-27, lgc-28, lgc-29, lgc-30, lgc-31, lgc-32,
lgc-33, lgc-34, lgc-35, lgc-36, lgc-37, lgc-38, lgc-39, lgc-4, lgc-40, lgc-41, lgc-42, lgc-43, lgc-44, lgc-45, lgc-46, lgc-47, lgc-48, lgc-49, lgc-5, lgc-50, lgc-51, lgc-52, lgc-53, lgc-54, lgc-55,
lgc-56, lgc-57, lgc-58, lgc-6, lgc-7, lgc-8, lgc-9, M03F8.6, mec-10, mec-4, mod-1, pbo-5, pbo-6, slo-1, slo-2, T25F10.4, tax-2, tax-4, ttyh-1, unc-103, unc-105, unc-29, unc-38, unc-63, unc-68,
unc-8
